# inositol hexakisphosphate kinase activity (GO:0000828)

Organism: Homo sapiens
Source: miEAA, GO Annotations indirect mature

microRNAs (221):
hsa-miR-545-3p, hsa-miR-6840-3p, hsa-miR-578, hsa-miR-6073, hsa-miR-892b, hsa-miR-6894-3p, hsa-miR-16-5p, hsa-miR-4714-3p, hsa-miR-4291, hsa-miR-4310, hsa-miR-340-5p, hsa-miR-1277-5p, hsa-miR-330-5p, hsa-miR-6838-5p, hsa-miR-3689a-3p, hsa-miR-1264, hsa-miR-4667-5p, hsa-miR-3667-3p, hsa-miR-4763-3p, hsa-miR-4519, hsa-miR-4756-5p, hsa-miR-5189-3p, hsa-miR-7152-3p, hsa-miR-670-3p, hsa-miR-3159,
hsa-miR-30b-3p, hsa-miR-6130, hsa-miR-4726-3p, hsa-miR-548e-5p, hsa-miR-7155-5p, hsa-let-7b-5p, hsa-miR-125b-5p, hsa-miR-6791-5p, hsa-miR-6742-5p, hsa-miR-1324, hsa-miR-6873-5p, hsa-miR-30b-5p, hsa-miR-6766-5p, hsa-miR-3679-3p, hsa-miR-7111-3p, hsa-miR-3160-5p, hsa-miR-6756-5p, hsa-miR-1273h-5p, hsa-miR-152-5p, hsa-miR-1915-3p, hsa-miR-6785-5p, hsa-miR-744-5p, hsa-miR-548aj-3p, hsa-miR-526b-5p, hsa-miR-190a-3p,
hsa-miR-3127-3p, hsa-miR-4482-3p, hsa-miR-8089, hsa-miR-98-5p, hsa-miR-6812-5p, hsa-miR-3936, hsa-miR-6878-5p, hsa-miR-1914-3p, hsa-miR-4651, hsa-miR-8053, hsa-miR-5194, hsa-miR-497-5p, hsa-miR-3613-3p, hsa-miR-4728-5p, hsa-miR-92a-2-5p, hsa-miR-6749-3p, hsa-miR-4476, hsa-miR-6861-5p, hsa-miR-548am-3p, hsa-miR-3190-3p, hsa-miR-4763-5p, hsa-miR-548ae-3p, hsa-miR-4668-3p, hsa-miR-6876-5p, hsa-miR-188-3p,
hsa-miR-1207-5p, hsa-miR-4289, hsa-miR-4306, hsa-miR-1233-5p, hsa-miR-7-5p, hsa-miR-608, hsa-miR-3689b-3p, hsa-miR-424-5p, hsa-miR-185-5p, hsa-miR-6760-5p, hsa-miR-6779-5p, hsa-miR-342-5p, hsa-miR-93-5p, hsa-miR-6510-3p, hsa-miR-3156-3p, hsa-miR-6747-5p, hsa-miR-136-3p, hsa-miR-8057, hsa-miR-5581-5p, hsa-miR-3179, hsa-miR-133a-3p, hsa-miR-6756-3p, hsa-miR-548ah-3p, hsa-miR-3142, hsa-miR-548p,
hsa-miR-30d-5p, hsa-miR-5582-3p, hsa-miR-186-3p, hsa-miR-637, hsa-miR-194-3p, hsa-miR-877-3p, hsa-miR-503-3p, hsa-miR-4700-5p, hsa-miR-4739, hsa-miR-26a-2-3p, hsa-miR-374a-3p, hsa-miR-1260b, hsa-miR-644a, hsa-miR-6856-5p, hsa-miR-4276, hsa-miR-4252, hsa-miR-1249-5p, hsa-miR-4286, hsa-miR-551b-5p, hsa-miR-6077, hsa-miR-7157-5p, hsa-miR-6717-5p, hsa-miR-15a-5p, hsa-miR-18a-3p, hsa-miR-195-5p,
hsa-miR-6807-5p, hsa-miR-125a-3p, hsa-miR-541-5p, hsa-miR-6833-5p, hsa-miR-4423-3p, hsa-miR-6792-5p, hsa-miR-6780a-5p, hsa-miR-6721-5p, hsa-miR-4281, hsa-miR-149-3p, hsa-miR-7159-3p, hsa-miR-6737-5p, hsa-miR-548j-3p, hsa-miR-4302, hsa-miR-760, hsa-miR-5011-5p, hsa-miR-615-5p, hsa-miR-6133, hsa-miR-6859-5p, hsa-miR-3675-5p, hsa-miR-3916, hsa-miR-6844, hsa-miR-1225-3p, hsa-miR-150-5p, hsa-miR-6881-3p,
hsa-miR-486-3p, hsa-miR-506-5p, hsa-miR-26a-1-3p, hsa-miR-5693, hsa-miR-5192, hsa-miR-6780a-3p, hsa-miR-7704, hsa-miR-885-5p, hsa-miR-3677-5p, hsa-miR-6822-3p, hsa-miR-548x-3p, hsa-miR-1321, hsa-miR-4308, hsa-miR-548aq-3p, hsa-miR-15b-5p, hsa-miR-145-3p, hsa-miR-30e-5p, hsa-miR-1-3p, hsa-miR-6797-5p, hsa-miR-361-3p, hsa-miR-4664-5p, hsa-miR-1296-3p, hsa-miR-6738-5p, hsa-miR-1245b-5p, hsa-miR-1248,
hsa-let-7c-5p, hsa-miR-4441, hsa-miR-6778-5p, hsa-miR-30c-5p, hsa-miR-4314, hsa-miR-4297, hsa-miR-4510, hsa-miR-6129, hsa-miR-3689c, hsa-miR-4463, hsa-miR-1260a, hsa-miR-3674, hsa-miR-4292, hsa-miR-6758-5p, hsa-miR-873-3p, hsa-miR-6819-5p, hsa-miR-4270, hsa-miR-7856-5p, hsa-miR-6799-5p, hsa-miR-4762-3p, hsa-miR-4503, hsa-miR-30a-5p, hsa-miR-1233-3p, hsa-miR-4650-5p, hsa-miR-17-3p,
hsa-miR-892c-5p, hsa-miR-3166, hsa-miR-6127, hsa-miR-6782-5p, hsa-miR-142-3p, hsa-miR-664b-5p, hsa-miR-6777-3p, hsa-miR-6764-5p, hsa-miR-6499-3p, hsa-miR-3125, hsa-miR-3202, hsa-miR-6754-5p, hsa-miR-4644, hsa-miR-149-5p, hsa-miR-6757-3p, hsa-miR-6731-3p, hsa-miR-605-5p, hsa-miR-7106-5p, hsa-miR-6883-5p, hsa-miR-4752, hsa-miR-125a-5p
